Pathway: Mercaptopurine Metabolism Pathway
Species: Rattus norvegicus
Database: SMPDB, Enrichment Map gene sets
Identifier: SMP0000609
Note: members projected from human orthologs

Genes (14):
- Xdh (xanthine dehydrogenase)
- Adk (adenosine kinase)
- Aox1 (aldehyde oxidase 1)
- Slc28a3 (solute carrier family 28 member 3)
- Rac1 (Rac family small GTPase 1)
- Slc29a2 (solute carrier family 29 member 2)
- Hprt1 (hypoxanthine phosphoribosyltransferase 1)
- Abcc5 (ATP binding cassette subfamily C member 5)
- Gmps (guanosine monophosphate synthase)
- Abcc4 (ATP binding cassette subfamily C member 4)
- Slc29a1 (solute carrier family 29 member 1)
- Ppat (phosphoribosyl pyrophosphate amidotransferase)
- Tpmt (thiopurine S-methyltransferase)
- Impdh1 (inosine monophosphate dehydrogenase 1)
